# GO0016604 nuclear body

Organism: Homo sapiens
Source: miEAA, miRWalk GO mature

microRNAs (108):
hsa-let-7a-5p, hsa-let-7b-5p, hsa-let-7c, hsa-let-7c-5p, hsa-let-7e-5p, hsa-let-7f-5p, hsa-let-7g-5p, hsa-miR-1-3p, hsa-miR-100-5p, hsa-miR-103a-3p, hsa-miR-106b-5p, hsa-miR-10a-5p, hsa-miR-10b-5p, hsa-miR-124-3p, hsa-miR-125a-5p, hsa-miR-125b-5p, hsa-miR-128-3p, hsa-miR-1285-3p, hsa-miR-1301-3p, hsa-miR-1303, hsa-miR-130b-3p, hsa-miR-130b-5p, hsa-miR-135a-5p, hsa-miR-136-5p, hsa-miR-139-3p,
hsa-miR-143-3p, hsa-miR-145-5p, hsa-miR-148b-3p, hsa-miR-149-5p, hsa-miR-150-5p, hsa-miR-155-5p, hsa-miR-15a-5p, hsa-miR-16-5p, hsa-miR-17-5p, hsa-miR-181a-5p, hsa-miR-183-5p, hsa-miR-185-5p, hsa-miR-186-5p, hsa-miR-18a-3p, hsa-miR-18b-5p, hsa-miR-192-5p, hsa-miR-195-5p, hsa-miR-196a-5p, hsa-miR-19b-3p, hsa-miR-20a-3p, hsa-miR-20a-5p, hsa-miR-21-5p, hsa-miR-2110, hsa-miR-214-3p, hsa-miR-215-5p,
hsa-miR-218-5p, hsa-miR-221-3p, hsa-miR-222-3p, hsa-miR-24-3p, hsa-miR-25-3p, hsa-miR-26a-5p, hsa-miR-26b-5p, hsa-miR-27a-3p, hsa-miR-296-3p, hsa-miR-29c-3p, hsa-miR-30a-5p, hsa-miR-30b-5p, hsa-miR-30c-5p, hsa-miR-30d-5p, hsa-miR-32-5p, hsa-miR-320a-3p, hsa-miR-320b, hsa-miR-324-3p, hsa-miR-324-5p, hsa-miR-335-5p, hsa-miR-33a-5p, hsa-miR-340-5p, hsa-miR-34a-5p, hsa-miR-34b-3p, hsa-miR-34b-5p,
hsa-miR-34c-5p, hsa-miR-375-3p, hsa-miR-378a-3p, hsa-miR-380-5p, hsa-miR-3929, hsa-miR-421, hsa-miR-423-3p, hsa-miR-423-5p, hsa-miR-429, hsa-miR-449c-5p, hsa-miR-451a, hsa-miR-454-3p, hsa-miR-455-3p, hsa-miR-484, hsa-miR-485-5p, hsa-miR-504-5p, hsa-miR-590-3p, hsa-miR-605-5p, hsa-miR-608, hsa-miR-612, hsa-miR-615-3p, hsa-miR-671-5p, hsa-miR-744-5p, hsa-miR-760, hsa-miR-769-5p,
hsa-miR-877-3p, hsa-miR-9-5p, hsa-miR-92a-3p, hsa-miR-92b-3p, hsa-miR-93-5p, hsa-miR-935, hsa-miR-98-5p, hsa-miR-99a-5p
